# HP_ABNORMAL_TOTAL_B_CELL_COUNT

Organism: Homo sapiens
Source: MSigDB 2026.2.Hs, Human Phenotype Ontology

Abnormal total B cell count. The absolute number of B cells in the blood, per microlitre is outside the limits of normal of the reference range for the appropriate sex and age-group. [https://orcid.org/0000-0002-0736-9199, MP:0002458]

Members (93):
- IRF4 (interferon regulatory factor 4)
- TCF3 (transcription factor 3)
- NBN (nibrin)
- MAP3K14 (mitogen-activated protein kinase kinase kinase 14)
- STAT1 (signal transducer and activator of transcription 1)
- B2M (beta-2-microglobulin)
- NHEJ1 (non-homologous end joining factor 1)
- RAG2 (recombination activating 2)
- ITPR3 (inositol 1,4,5-trisphosphate receptor type 3)
- MYSM1 (Myb like, SWIRM and MPN domains 1)
- REL (REL proto-oncogene, NF-kB subunit)
- ATP11A (ATPase phospholipid transporting 11A)
- FNIP1 (folliculin interacting protein 1)
- FCHO1 (FCH and mu domain containing endocytic adaptor 1)
- PRKDC (protein kinase, DNA-activated, catalytic subunit)
- TOP2B (DNA topoisomerase II beta)
- ATM (ATM serine/threonine kinase)
- FLVCR1 (FLVCR choline and heme transporter 1)
- TRNT1 (tRNA nucleotidyl transferase 1)
- SYK (spleen associated tyrosine kinase)
- ADA (adenosine deaminase)
- RFX5 (regulatory factor X5)
- NCKAP1L (NCK associated protein 1 like)
- CD81 (CD81 molecule)
- LRBA (LPS responsive beige-like anchor protein)
- SLC39A7 (solute carrier family 39 member 7)
- IL27RA (interleukin 27 receptor subunit alpha)
- IGHM (immunoglobulin heavy constant mu)
- PTCRA (pre T cell antigen receptor alpha)
- RAC2 (Rac family small GTPase 2)
- FLT3LG (fms related receptor tyrosine kinase 3 ligand)
- MS4A1 (membrane spanning 4-domains A1)
- CASP10 (caspase 10)
- CD3E (CD3 epsilon subunit of T-cell receptor complex)
- NFKB2 (nuclear factor kappa B subunit 2)
- IL2RG (interleukin 2 receptor subunit gamma)
- IVNS1ABP (influenza virus NS1A binding protein)
- RAG1 (recombination activating 1)
- SH2D1A (SH2 domain containing 1A)
- ZAP70 (zeta chain of T cell receptor associated protein kinase 70)
- PIK3R1 (phosphoinositide-3-kinase regulatory subunit 1)
- FASLG (Fas ligand)
- PTPRC (protein tyrosine phosphatase receptor type C)
- XIAP (X-linked inhibitor of apoptosis)
- IKZF3 (IKAROS family zinc finger 3)
- MYD88 (MYD88 innate immune signal transduction adaptor)
- MAN2B2 (mannosidase alpha class 2B member 2)
- CD19 (CD19 molecule)
- IKZF1 (IKAROS family zinc finger 1)
- CARD9 (caspase recruitment domain family member 9)
- COPZ1 (coat protein complex I subunit zeta 1)
- IKBKG (inhibitor of nuclear factor kappa B kinase regulatory subunit gamma)
- LYN (LYN proto-oncogene, Src family tyrosine kinase)
- IL2RA (interleukin 2 receptor subunit alpha)
- IGLL1 (immunoglobulin lambda like polypeptide 1)
- MCM10 (minichromosome maintenance 10 replication initiation factor)
- CD79B (CD79b molecule)
- ICOS (inducible T cell costimulator)
- IRAK4 (interleukin 1 receptor associated kinase 4)
- PRIM1 (DNA primase subunit 1)
- DCLRE1C (DNA cross-link repair 1C)
- CD40LG (CD40 ligand)
- LAT (linker for activation of T cells)
- KNSTRN (kinetochore localized astrin (SPAG5) binding protein)
- SPI1 (Spi-1 proto-oncogene)
- ARHGEF1 (Rho guanine nucleotide exchange factor 1)
- TNFRSF9 (TNF receptor superfamily member 9)
- NFKBIA (NFKB inhibitor alpha)
- PIK3CD (phosphatidylinositol-4,5-bisphosphate 3-kinase catalytic subunit delta)
- ZBTB24 (zinc finger and BTB domain containing 24)
- RNU6ATAC (RNA, U6atac small nuclear)
- AK2 (adenylate kinase 2)
- CARD11 (caspase recruitment domain family member 11)
- COPG1 (coat protein complex I subunit gamma 1)
- SASH3 (SAM and SH3 domain containing 3)
- WDR1 (WD repeat domain 1)
- BTK (Bruton tyrosine kinase)
- DCLRE1B (DNA cross-link repair 1B)
- POLD1 (DNA polymerase delta 1, catalytic subunit)
- FAS (Fas cell surface death receptor)
- TLR8 (toll like receptor 8)
- POMP (proteasome maturation protein)
- JAK3 (Janus kinase 3)
- POLD3 (DNA polymerase delta 3, accessory subunit)
- CBLB (Cbl proto-oncogene B)
- GATA2 (GATA binding protein 2)
- DOCK8 (dedicator of cytokinesis 8)
- CD79A (CD79a molecule)
- RIPK1 (receptor interacting serine/threonine kinase 1)
- GFI1 (growth factor independent 1 transcriptional repressor)
- UNC119 (unc-119 lipid binding chaperone)
- ALG12 (ALG12 alpha-1,6-mannosyltransferase)
- PRKCD (protein kinase C delta)

Exact source: HP:0010975
